Transcription factor: NAC010 (AT1G28470) (part 2 of 5)
Species: Arabidopsis thaliana
Database: AGRIS AtRegNet

DAP-seq targets, PMID 27203113, continued:
AT1G75890, AT1G75960, AT1G76120, AT1G76140, AT1G76190, AT1G76210, AT1G76240, AT1G76250, AT1G76280, AT1G76290, AT1G76360, AT1G76370, AT1G76460, AT1G76470, AT1G76530, AT1G76550, AT1G76590, AT1G76600, AT1G76610, AT1G76620, AT1G76630, AT1G76670, AT1G76700, AT1G76705, AT1G76720,
AT1G76780, AT1G76810, AT1G76820, AT1G76830, AT1G76870, AT1G76880, AT1G76892, AT1G76920, AT1G76940, AT1G76965, AT1G76980, AT1G76994, AT1G77020, AT1G77095, AT1G77122, AT1G77150, AT1G77200, AT1G77260, AT1G77270, AT1G77280, AT1G77370, AT1G77460, AT1G77480, AT1G77500, AT1G77540,
AT1G77550, AT1G77570, AT1G77620, AT1G77650, AT1G77660, AT1G77730, AT1G77746, AT1G77750, AT1G77770, AT1G77790, AT1G77800, AT1G77810, AT1G77830, AT1G77840, AT1G77855, AT1G77885, AT1G77890, AT1G77930, AT1G77932, AT1G77940, AT1G77992, AT1G78010, AT1G78040, AT1G78070, AT1G78095,
AT1G78110, AT1G78150, AT1G78190, AT1G78210, AT1G78230, AT1G78260, AT1G78280, AT1G78310, AT1G78400, AT1G78520, AT1G78530, AT1G78550, AT1G78620, AT1G78720, AT1G78730, AT1G78750, AT1G78790, AT1G78800, AT1G78820, AT1G78830, AT1G78840, AT1G78860, AT1G78880, AT1G78882, AT1G78910,
AT1G78930, AT1G78940, AT1G78990, AT1G79030, AT1G79070, AT1G79080, AT1G79120, AT1G79130, AT1G79150, AT1G79190, AT1G79240, AT1G79245, AT1G79390, AT1G79420, AT1G79480, AT1G79520, AT1G79529, AT1G79620, AT1G79630, AT1G79640, AT1G79950, AT1G80020, AT1G80120, AT1G80140, AT1G80150,
AT1G80180, AT1G80200, AT1G80220, AT1G80230, AT1G80250, AT1G80280, AT1G80290, AT1G80320, AT1G80380, AT1G80440, AT1G80450, AT1G80530, AT1G80540, AT1G80580, AT1G80610, AT1G80620, AT1G80720, AT1G80750, AT1G80800, AT1G80831, AT1G80865, AT1G80870, AT1G80940, AT1G80960, AT1G80990,
AT2G01010, AT2G01023, AT2G01060, AT2G01130, AT2G01220, AT2G01275, AT2G01370, AT2G01372, AT2G01440, AT2G01550, AT2G01554, AT2G01560, AT2G01580, AT2G01610, AT2G01640, AT2G01680, AT2G01780, AT2G01790, AT2G01800, AT2G01810, AT2G01820, AT2G01840, AT2G01870, AT2G01900, AT2G01913,
AT2G01920, AT2G01970, AT2G01990, AT2G02050, AT2G02148, AT2G02170, AT2G02290, AT2G02370, AT2G02400, AT2G02410, AT2G02430, AT2G02440, AT2G02590, AT2G02620, AT2G02630, AT2G02650, AT2G02660, AT2G02690, AT2G02720, AT2G02770, AT2G02780, AT2G02830, AT2G02890, AT2G02900, AT2G02910,
AT2G02970, AT2G03000, AT2G03080, AT2G03100, AT2G03110, AT2G03200, AT2G03240, AT2G03270, AT2G03380, AT2G03390, AT2G03410, AT2G03420, AT2G03460, AT2G03490, AT2G03500, AT2G03505, AT2G03550, AT2G03565, AT2G03570, AT2G03580, AT2G03610, AT2G03667, AT2G03690, AT2G03740, AT2G03750,
AT2G03770, AT2G03810, AT2G03860, AT2G03910, AT2G03913, AT2G03960, AT2G03980, AT2G04039, AT2G04042, AT2G04050, AT2G04070, AT2G04080, AT2G04100, AT2G04150, AT2G04220, AT2G04250, AT2G04260, AT2G04300, AT2G04305, AT2G04378, AT2G04380, AT2G04420, AT2G04440, AT2G04480, AT2G04495,
AT2G04520, AT2G04590, AT2G04625, AT2G04675, AT2G04680, AT2G04690, AT2G04760, AT2G04790, AT2G04810, AT2G04820, AT2G04850, AT2G04865, AT2G04900, AT2G04910, AT2G04920, AT2G04940, AT2G05040, AT2G05060, AT2G05090, AT2G05110, AT2G05115, AT2G05120, AT2G05160, AT2G05200, AT2G05260,
AT2G05270, AT2G05280, AT2G05320, AT2G05330, AT2G05350, AT2G05360, AT2G05370, AT2G05400, AT2G05410, AT2G05430, AT2G05490, AT2G05500, AT2G05580, AT2G05590, AT2G05600, AT2G05610, AT2G05635, AT2G05680, AT2G05690, AT2G05715, AT2G05750, AT2G05760, AT2G05765, AT2G05790, AT2G05812,
AT2G05830, AT2G05910, AT2G05920, AT2G05960, AT2G06002, AT2G06020, AT2G06045, AT2G06060, AT2G06080, AT2G06125, AT2G06140, AT2G06170, AT2G06180, AT2G06260, AT2G06340, AT2G06420, AT2G06490, AT2G06500, AT2G06540, AT2G06560, AT2G06570, AT2G06640, AT2G06680, AT2G06720, AT2G06760,
AT2G06822, AT2G06840, AT2G06845, AT2G06860, AT2G06908, AT2G06920, AT2G06922, AT2G06950, AT2G06985, AT2G07000, AT2G07020, AT2G07042, AT2G07140, AT2G07150, AT2G07155, AT2G07190, AT2G07210, AT2G07213, AT2G07390, AT2G07400, AT2G07440, AT2G07480, AT2G07505, AT2G07521, AT2G07540,
AT2G07550, AT2G07570, AT2G07590, AT2G07620, AT2G07635, AT2G07660, AT2G07700, AT2G07720, AT2G07730, AT2G07738, AT2G07740, AT2G07788, AT2G07811, AT2G09860, AT2G09880, AT2G09994, AT2G10050, AT2G10100, AT2G10220, AT2G10253, AT2G10260, AT2G10265, AT2G10280, AT2G10300, AT2G10330,
AT2G10340, AT2G10430, AT2G10440, AT2G10450, AT2G10530, AT2G10570, AT2G10589, AT2G10602, AT2G10610, AT2G10617, AT2G10660, AT2G10710, AT2G10760, AT2G10770, AT2G10790, AT2G10800, AT2G10810, AT2G10820, AT2G10830, AT2G10980, AT2G10990, AT2G11010, AT2G11150, AT2G11180, AT2G11190,
AT2G11210, AT2G11220, AT2G11230, AT2G11235, AT2G11340, AT2G11345, AT2G11350, AT2G11462, AT2G11522, AT2G11623, AT2G11640, AT2G11650, AT2G11660, AT2G11778, AT2G11850, AT2G11880, AT2G11890, AT2G11950, AT2G11970, AT2G12025, AT2G12040, AT2G12160, AT2G12170, AT2G12320, AT2G12325,
AT2G12340, AT2G12360, AT2G12380, AT2G12462, AT2G12475, AT2G12490, AT2G12590, AT2G12600, AT2G12640, AT2G12646, AT2G12650, AT2G12855, AT2G12875, AT2G13000, AT2G13080, AT2G13090, AT2G13115, AT2G13116, AT2G13160, AT2G13230, AT2G13240, AT2G13274, AT2G13280, AT2G13420, AT2G13440,
AT2G13460, AT2G13510, AT2G13542, AT2G13590, AT2G13623, AT2G13700, AT2G13706, AT2G13840, AT2G13850, AT2G13900, AT2G13920, AT2G13940, AT2G13950, AT2G14020, AT2G14030, AT2G14045, AT2G14060, AT2G14080, AT2G14090, AT2G14110, AT2G14180, AT2G14190, AT2G14200, AT2G14220, AT2G14350,
AT2G14370, AT2G14390, AT2G14430, AT2G14500, AT2G14510, AT2G14520, AT2G14535, AT2G14550, AT2G14570, AT2G14590, AT2G14605, AT2G14635, AT2G14640, AT2G14690, AT2G14692, AT2G14730, AT2G14760, AT2G14830, AT2G14835, AT2G14843, AT2G14878, AT2G14880, AT2G14930, AT2G14990, AT2G15020,
AT2G15060, AT2G15128, AT2G15130, AT2G15160, AT2G15170, AT2G15250, AT2G15260, AT2G15300, AT2G15318, AT2G15325, AT2G15380, AT2G15440, AT2G15500, AT2G15590, AT2G15630, AT2G15640, AT2G15650, AT2G15670, AT2G15730, AT2G15740, AT2G15760, AT2G15765, AT2G15780, AT2G15800, AT2G15815,
AT2G15830, AT2G15840, AT2G15850, AT2G15900, AT2G16010, AT2G16019, AT2G16050, AT2G16110, AT2G16190, AT2G16210, AT2G16220, AT2G16230, AT2G16240, AT2G16270, AT2G16300, AT2G16310, AT2G16340, AT2G16360, AT2G16367, AT2G16380, AT2G16385, AT2G16405, AT2G16450, AT2G16460, AT2G16510,
AT2G16660, AT2G16668, AT2G16670, AT2G16710, AT2G16730, AT2G16750, AT2G16760, AT2G16840, AT2G16870, AT2G16880, AT2G16895, AT2G16960, AT2G17000, AT2G17010, AT2G17030, AT2G17043, AT2G17050, AT2G17060, AT2G17070, AT2G17110, AT2G17140, AT2G17160, AT2G17170, AT2G17190, AT2G17210,
AT2G17305, AT2G17340, AT2G17350, AT2G17410, AT2G17442, AT2G17477, AT2G17490, AT2G17500, AT2G17525, AT2G17530, AT2G17540, AT2G17556, AT2G17590, AT2G17600, AT2G17610, AT2G17630, AT2G17670, AT2G17680, AT2G17695, AT2G17710, AT2G17723, AT2G17740, AT2G17760, AT2G17845, AT2G17850,
AT2G17860, AT2G18110, AT2G18140, AT2G18150, AT2G18180, AT2G18190, AT2G18193, AT2G18220, AT2G18330, AT2G18340, AT2G18370, AT2G18465, AT2G18480, AT2G18540, AT2G18560, AT2G18570, AT2G18600, AT2G18630, AT2G18670, AT2G18721, AT2G18750, AT2G18780, AT2G18820, AT2G18860, AT2G18890,
AT2G18900, AT2G18917, AT2G18920, AT2G18969, AT2G18970, AT2G19090, AT2G19100, AT2G19120, AT2G19130, AT2G19160, AT2G19180, AT2G19200, AT2G19210, AT2G19220, AT2G19230, AT2G19270, AT2G19280, AT2G19290, AT2G19310, AT2G19350, AT2G19380, AT2G19385, AT2G19410, AT2G19420, AT2G19440,
AT2G19460, AT2G19540, AT2G19582, AT2G19610, AT2G19630, AT2G19650, AT2G19660, AT2G19740, AT2G19780, AT2G19796, AT2G19803, AT2G19806, AT2G19825, AT2G19870, AT2G19880, AT2G19890, AT2G19910, AT2G19920, AT2G19940, AT2G19960, AT2G20010, AT2G20030, AT2G20100, AT2G20142, AT2G20170,
AT2G20230, AT2G20250, AT2G20270, AT2G20320, AT2G20350, AT2G20360, AT2G20410, AT2G20450, AT2G20465, AT2G20500, AT2G20613, AT2G20625, AT2G20635, AT2G20650, AT2G20670, AT2G20690, AT2G20710, AT2G20720, AT2G20724, AT2G20784, AT2G20910, AT2G20921, AT2G20970, AT2G21000, AT2G21045,
AT2G21080, AT2G21120, AT2G21180, AT2G21188, AT2G21210, AT2G21220, AT2G21230, AT2G21300, AT2G21350, AT2G21380, AT2G21390, AT2G21420, AT2G21430, AT2G21440, AT2G21460, AT2G21465, AT2G21480, AT2G21510, AT2G21520, AT2G21530, AT2G21550, AT2G21560, AT2G21580, AT2G21630, AT2G21640,
AT2G21680, AT2G21690, AT2G21720, AT2G21725, AT2G21780, AT2G21810, AT2G21820, AT2G21840, AT2G21895, AT2G21905, AT2G21980, AT2G22050, AT2G22060, AT2G22080, AT2G22120, AT2G22150, AT2G22180, AT2G22345, AT2G22360, AT2G22420, AT2G22460, AT2G22520, AT2G22530, AT2G22620, AT2G22650,
AT2G22660, AT2G22790, AT2G22795, AT2G22807, AT2G22820, AT2G22890, AT2G22900, AT2G22942, AT2G22960, AT2G23020, AT2G23040, AT2G23060, AT2G23100, AT2G23210, AT2G23230, AT2G23270, AT2G23300, AT2G23370, AT2G23390, AT2G23400, AT2G23450, AT2G23673, AT2G23680, AT2G23690, AT2G23700,
AT2G23755, AT2G23790, AT2G23830, AT2G23834, AT2G23870, AT2G23945, AT2G24040, AT2G24060, AT2G24080, AT2G24110, AT2G24130, AT2G24140, AT2G24160, AT2G24230, AT2G24240, AT2G24250, AT2G24255, AT2G24280, AT2G24285, AT2G24310, AT2G24320, AT2G24330, AT2G24340, AT2G24360, AT2G24370,
AT2G24400, AT2G24410, AT2G24420, AT2G24460, AT2G24510, AT2G24530, AT2G24550, AT2G24560, AT2G24615, AT2G24620, AT2G24650, AT2G24670, AT2G24680, AT2G24696, AT2G24700, AT2G24730, AT2G24760, AT2G24761, AT2G24791, AT2G24860, AT2G24945, AT2G24960, AT2G25015, AT2G25040, AT2G25050,
AT2G25052, AT2G25130, AT2G25185, AT2G25190, AT2G25200, AT2G25220, AT2G25255, AT2G25305, AT2G25310, AT2G25320, AT2G25330, AT2G25360, AT2G25370, AT2G25380, AT2G25430, AT2G25450, AT2G25460, AT2G25482, AT2G25500, AT2G25520, AT2G25530, AT2G25560, AT2G25565, AT2G25605, AT2G25690,
AT2G25720, AT2G25730, AT2G25735, AT2G25740, AT2G25780, AT2G25790, AT2G25830, AT2G25910, AT2G25950, AT2G25975, AT2G26030, AT2G26130, AT2G26135, AT2G26240, AT2G26340, AT2G26360, AT2G26440, AT2G26450, AT2G26490, AT2G26520, AT2G26600, AT2G26610, AT2G26680, AT2G26690, AT2G26692,
AT2G26695, AT2G26750, AT2G26780, AT2G26790, AT2G26800, AT2G26850, AT2G26940, AT2G27060, AT2G27080, AT2G27090, AT2G27130, AT2G27140, AT2G27160, AT2G27180, AT2G27280, AT2G27310, AT2G27320, AT2G27385, AT2G27402, AT2G27420, AT2G27430, AT2G27440, AT2G27460, AT2G27505, AT2G27520,
AT2G27540, AT2G27610, AT2G27630, AT2G27680, AT2G27720, AT2G27730, AT2G27740, AT2G27750, AT2G27770, AT2G27790, AT2G27830, AT2G27900, AT2G27950, AT2G27980, AT2G28010, AT2G28053, AT2G28085, AT2G28090, AT2G28105, AT2G28130, AT2G28150, AT2G28200, AT2G28270, AT2G28280, AT2G28315,
AT2G28390, AT2G28400, AT2G28410, AT2G28426, AT2G28490, AT2G28507, AT2G28510, AT2G28570, AT2G28580, AT2G28590, AT2G28605, AT2G28660, AT2G28690, AT2G28710, AT2G28720, AT2G28730, AT2G28770, AT2G28780, AT2G28790, AT2G28810, AT2G28870, AT2G28920, AT2G28940, AT2G28960, AT2G28970,
AT2G29000, AT2G29010, AT2G29020, AT2G29030, AT2G29040, AT2G29070, AT2G29150, AT2G29160, AT2G29180, AT2G29220, AT2G29250, AT2G29270, AT2G29300, AT2G29310, AT2G29320, AT2G29360, AT2G29370, AT2G29430, AT2G29510, AT2G29520, AT2G29590, AT2G29600, AT2G29620, AT2G29660, AT2G29670,
AT2G29770, AT2G29780, AT2G29790, AT2G29800, AT2G29810, AT2G29820, AT2G29860, AT2G29870, AT2G29910, AT2G29930, AT2G29970, AT2G29995, AT2G30060, AT2G30090, AT2G30105, AT2G30115, AT2G30120, AT2G30190, AT2G30220, AT2G30230, AT2G30270, AT2G30310, AT2G30380, AT2G30430, AT2G30450,
AT2G30505, AT2G30540, AT2G30550, AT2G30560, AT2G30600, AT2G30620, AT2G30660, AT2G30670, AT2G30690, AT2G30700, AT2G30720, AT2G30730, AT2G30830, AT2G30850, AT2G30930, AT2G30942, AT2G30960, AT2G31018, AT2G31050, AT2G31090, AT2G31100, AT2G31110, AT2G31140, AT2G31210, AT2G31220,
AT2G31240, AT2G31271, AT2G31390, AT2G31440, AT2G31460, AT2G31520, AT2G31550, AT2G31560, AT2G31580, AT2G31625, AT2G31700, AT2G31710, AT2G31725, AT2G31751, AT2G31810, AT2G31820, AT2G31860, AT2G31902, AT2G31920, AT2G31930, AT2G31990, AT2G32020, AT2G32030, AT2G32050, AT2G32070,
AT2G32110, AT2G32130, AT2G32140, AT2G32150, AT2G32220, AT2G32235, AT2G32280, AT2G32295, AT2G32310, AT2G32315, AT2G32350, AT2G32360, AT2G32380, AT2G32470, AT2G32490, AT2G32520, AT2G32550, AT2G32560, AT2G32580, AT2G32630, AT2G32640, AT2G32710, AT2G32750, AT2G32840, AT2G32850,
AT2G32880, AT2G32970, AT2G33000, AT2G33006, AT2G33090, AT2G33140, AT2G33160, AT2G33180, AT2G33190, AT2G33200, AT2G33205, AT2G33220, AT2G33280, AT2G33300, AT2G33320, AT2G33350, AT2G33360, AT2G33420, AT2G33430, AT2G33440, AT2G33490, AT2G33550, AT2G33650, AT2G33680, AT2G33690,
AT2G33710, AT2G33760, AT2G33780, AT2G33796, AT2G33845, AT2G33847, AT2G33855, AT2G34000, AT2G34010, AT2G34020, AT2G34030, AT2G34040, AT2G34150, AT2G34170, AT2G34185, AT2G34224, AT2G34240, AT2G34270, AT2G34290, AT2G34300, AT2G34320, AT2G34330, AT2G34350, AT2G34355, AT2G34357,
AT2G34360, AT2G34380, AT2G34530, AT2G34540, AT2G34580, AT2G34610, AT2G34670, AT2G34700, AT2G34730, AT2G34740, AT2G34750, AT2G34810, AT2G34820, AT2G34835, AT2G34840, AT2G34890, AT2G34910, AT2G34930, AT2G34970, AT2G35070, AT2G35080, AT2G35090, AT2G35120, AT2G35260, AT2G35345,
AT2G35360, AT2G35380, AT2G35382, AT2G35390, AT2G35420, AT2G35430, AT2G35450, AT2G35460, AT2G35470, AT2G35480, AT2G35570, AT2G35585, AT2G35615, AT2G35680, AT2G35744, AT2G35760, AT2G35840, AT2G35850, AT2G35880, AT2G35900, AT2G35945, AT2G36053, AT2G36110, AT2G36130, AT2G36200,
AT2G36220, AT2G36240, AT2G36261, AT2G36290, AT2G36300, AT2G36340, AT2G36350, AT2G36355, AT2G36360, AT2G36410, AT2G36430, AT2G36470, AT2G36480, AT2G36580, AT2G36600, AT2G36632, AT2G36650, AT2G36690, AT2G36695, AT2G36700, AT2G36720, AT2G36724, AT2G36730, AT2G36770, AT2G36780,
AT2G36792, AT2G36810, AT2G36835, AT2G36854, AT2G36916, AT2G36920, AT2G36930, AT2G36950, AT2G36970, AT2G37000, AT2G37030, AT2G37110, AT2G37150, AT2G37190, AT2G37220, AT2G37240, AT2G37290, AT2G37310, AT2G37370, AT2G37400, AT2G37435, AT2G37440, AT2G37470, AT2G37500, AT2G37540,
AT2G37600, AT2G37660, AT2G37690, AT2G37730, AT2G37750, AT2G37800, AT2G37820, AT2G37870, AT2G37890, AT2G37910, AT2G37950, AT2G37960, AT2G37980, AT2G38010, AT2G38090, AT2G38100, AT2G38240, AT2G38250, AT2G38260, AT2G38350, AT2G38365, AT2G38380, AT2G38390, AT2G38480, AT2G38500,
AT2G38510, AT2G38520, AT2G38570, AT2G38580, AT2G38600, AT2G38610, AT2G38640, AT2G38646, AT2G38660, AT2G38695, AT2G38790, AT2G38800, AT2G38823, AT2G38840, AT2G38900, AT2G38920, AT2G38950, AT2G38970, AT2G39000, AT2G39040, AT2G39100, AT2G39110, AT2G39210, AT2G39270, AT2G39300,
AT2G39320, AT2G39360, AT2G39490, AT2G39590, AT2G39650, AT2G39690, AT2G39710, AT2G39725, AT2G39750, AT2G39782, AT2G39850, AT2G39851, AT2G39855, AT2G39860, AT2G39865, AT2G39870, AT2G39960, AT2G39975, AT2G40004, AT2G40081, AT2G40095, AT2G40116, AT2G40130, AT2G40200, AT2G40205,
AT2G40230, AT2G40240, AT2G40250, AT2G40260, AT2G40270, AT2G40280, AT2G40350, AT2G40360, AT2G40390, AT2G40400, AT2G40420, AT2G40430, AT2G40435, AT2G40450, AT2G40480, AT2G40520, AT2G40590, AT2G40600, AT2G40620, AT2G40630, AT2G40640, AT2G40711, AT2G40765, AT2G40780, AT2G40815,
AT2G40820, AT2G40860, AT2G40910, AT2G40925, AT2G40980, AT2G40990, AT2G41040, AT2G41060, AT2G41080, AT2G41082, AT2G41090, AT2G41150, AT2G41160, AT2G41170, AT2G41178, AT2G41225, AT2G41231, AT2G41330, AT2G41360, AT2G41415, AT2G41445, AT2G41451, AT2G41473, AT2G41610, AT2G41620,
AT2G41640, AT2G41705, AT2G41745, AT2G41750, AT2G41760, AT2G41780, AT2G41810, AT2G41820, AT2G41830, AT2G41890, AT2G41920, AT2G41945, AT2G41960, AT2G41970, AT2G42005, AT2G42150, AT2G42180, AT2G42247, AT2G42270, AT2G42290, AT2G42300, AT2G42310, AT2G42320, AT2G42330, AT2G42360,
AT2G42370, AT2G42450, AT2G42460, AT2G42470, AT2G42480, AT2G42550, AT2G42560, AT2G42650, AT2G42670, AT2G42710, AT2G42730, AT2G42750, AT2G42835, AT2G42860, AT2G42900, AT2G42920, AT2G42930, AT2G42955, AT2G42980, AT2G42990, AT2G43030, AT2G43120, AT2G43150, AT2G43180, AT2G43230,
AT2G43235, AT2G43255, AT2G43260, AT2G43261, AT2G43320, AT2G43340, AT2G43440, AT2G43460, AT2G43470, AT2G43500, AT2G43610, AT2G43690, AT2G43700, AT2G43720, AT2G43745, AT2G43850, AT2G43860, AT2G43865, AT2G43880, AT2G43890, AT2G43930, AT2G43945, AT2G43960, AT2G44000, AT2G44010,
AT2G44020, AT2G44065, AT2G44070, AT2G44090, AT2G44120, AT2G44130, AT2G44140, AT2G44195, AT2G44200, AT2G44220, AT2G44230, AT2G44255, AT2G44260, AT2G44330, AT2G44370, AT2G44380, AT2G44390, AT2G44400, AT2G44430, AT2G44500, AT2G44580, AT2G44640, AT2G44670, AT2G44735, AT2G44760,
AT2G44770, AT2G44780, AT2G44820, AT2G44830, AT2G44860, AT2G44920, AT2G44925, AT2G44930, AT2G44940, AT2G45010, AT2G45020, AT2G45040, AT2G45100, AT2G45120, AT2G45220, AT2G45230, AT2G45300, AT2G45340, AT2G45380, AT2G45460, AT2G45520, AT2G45530, AT2G45590, AT2G45600, AT2G45610,
AT2G45630, AT2G45685, AT2G45695, AT2G45700, AT2G45720, AT2G45730, AT2G45750, AT2G45840, AT2G45850, AT2G45920, AT2G45990, AT2G46050, AT2G46060, AT2G46140, AT2G46150, AT2G46170, AT2G46190, AT2G46300, AT2G46308, AT2G46375, AT2G46380, AT2G46420, AT2G46490, AT2G46493, AT2G46494,
AT2G46520, AT2G46550, AT2G46560, AT2G46567, AT2G46690, AT2G46735, AT2G46787, AT2G46850, AT2G46940, AT2G46995, AT2G47050, AT2G47250, AT2G47340, AT2G47360, AT2G47410, AT2G47560, AT2G47570, AT2G47670, AT2G47680, AT2G47690, AT2G47720, AT2G47740, AT2G47790, AT2G47820, AT2G47870,
AT2G47880, AT2G47890, AT2G47970, AT2G48020, AT2G48030, AT2G48060, AT2G48075, AT2G48080, AT2G48100, AT2G48121, AT2G48130, AT2G48160, AT3G01030, AT3G01060, AT3G01085, AT3G01190, AT3G01240, AT3G01300, AT3G01311, AT3G01319, AT3G01322, AT3G01324, AT3G01350, AT3G01410, AT3G01430,
AT3G01472, AT3G01490, AT3G01513, AT3G01520, AT3G01572, AT3G01590, AT3G01660, AT3G01690, AT3G01705, AT3G01750, AT3G01760, AT3G01790, AT3G01830, AT3G01850, AT3G01880, AT3G01890, AT3G01920, AT3G01950, AT3G02030, AT3G02080, AT3G02100, AT3G02120, AT3G02125, AT3G02220, AT3G02250,
AT3G02270, AT3G02280, AT3G02290, AT3G02300, AT3G02315, AT3G02360, AT3G02370, AT3G02400, AT3G02430, AT3G02500, AT3G02510, AT3G02590, AT3G02630, AT3G02650, AT3G02670, AT3G02690, AT3G02750, AT3G02790, AT3G02820, AT3G02840, AT3G02900, AT3G02930, AT3G03000, AT3G03030, AT3G03040,
AT3G03070, AT3G03150, AT3G03180, AT3G03230, AT3G03240, AT3G03270, AT3G03290, AT3G03405, AT3G03440, AT3G03460, AT3G03500, AT3G03510, AT3G03610, AT3G03670, AT3G03773, AT3G03776, AT3G03790, AT3G03852, AT3G03855, AT3G03890, AT3G03920, AT3G03940, AT3G03960, AT3G04010, AT3G04020,
AT3G04050, AT3G04130, AT3G04140, AT3G04150, AT3G04184, AT3G04200, AT3G04210, AT3G04220, AT3G04250, AT3G04270, AT3G04310, AT3G04330, AT3G04360, AT3G04470, AT3G04490, AT3G04560, AT3G04590, AT3G04660, AT3G04700, AT3G04715, AT3G04750, AT3G04760, AT3G04840, AT3G04855, AT3G04960,
AT3G04970, AT3G04980, AT3G04997, AT3G05050, AT3G05070, AT3G05110, AT3G05130, AT3G05150, AT3G05155, AT3G05160, AT3G05170, AT3G05220, AT3G05260, AT3G05280, AT3G05320, AT3G05327, AT3G05345, AT3G05350, AT3G05390, AT3G05415, AT3G05440, AT3G05450, AT3G05460, AT3G05470, AT3G05540,
AT3G05600, AT3G05602, AT3G05610, AT3G05620, AT3G05640, AT3G05725, AT3G05741, AT3G05746, AT3G05755, AT3G05770, AT3G05810, AT3G05830, AT3G05835, AT3G05858, AT3G05900, AT3G05905, AT3G05910, AT3G05935, AT3G05936, AT3G05937, AT3G05940, AT3G05950, AT3G05980, AT3G05990, AT3G06070,
AT3G06090, AT3G06125, AT3G06142, AT3G06180, AT3G06200, AT3G06210, AT3G06220, AT3G06240, AT3G06270, AT3G06280, AT3G06330, AT3G06335, AT3G06340, AT3G06390, AT3G06460, AT3G06530, AT3G06570, AT3G06590, AT3G06620, AT3G06630, AT3G06640, AT3G06750, AT3G06880, AT3G06950, AT3G06990,
AT3G07000, AT3G07025, AT3G07030, AT3G07070, AT3G07120, AT3G07140, AT3G07150, AT3G07170, AT3G07180, AT3G07190, AT3G07195, AT3G07230, AT3G07250, AT3G07274, AT3G07310, AT3G07320, AT3G07340, AT3G07450, AT3G07510, AT3G07530, AT3G07540, AT3G07570, AT3G07620, AT3G07670, AT3G07720,
AT3G07730, AT3G07760, AT3G07810, AT3G07820, AT3G07830, AT3G07860, AT3G07890, AT3G07900, AT3G07930, AT3G08000, AT3G08490, AT3G08505, AT3G08520, AT3G08530, AT3G08570, AT3G08600, AT3G08670, AT3G08680, AT3G08740, AT3G08780, AT3G08885, AT3G08943, AT3G08947, AT3G08960, AT3G09000,
AT3G09010, AT3G09020, AT3G09030, AT3G09035, AT3G09050, AT3G09060, AT3G09080, AT3G09100, AT3G09130, AT3G09160, AT3G09162, AT3G09180, AT3G09190, AT3G09200, AT3G09250, AT3G09320, AT3G09330, AT3G09375, AT3G09405, AT3G09430, AT3G09510, AT3G09550, AT3G09570, AT3G09690, AT3G09750,
AT3G09760, AT3G09830, AT3G09870, AT3G09915, AT3G09950, AT3G09975, AT3G09990, AT3G10180, AT3G10240, AT3G10250, AT3G10260, AT3G10310, AT3G10320, AT3G10350, AT3G10405, AT3G10460, AT3G10470, AT3G10540, AT3G10575, AT3G10585, AT3G10590, AT3G10680, AT3G10750, AT3G10760, AT3G10790,
AT3G10815, AT3G10840, AT3G10845, AT3G10880, AT3G10910, AT3G10912, AT3G10930, AT3G10980, AT3G10986, AT3G11060, AT3G11070, AT3G11100, AT3G11120, AT3G11180, AT3G11250, AT3G11280, AT3G11290, AT3G11300, AT3G11310, AT3G11320, AT3G11350, AT3G11380, AT3G11385, AT3G11390, AT3G11405,
AT3G11415, AT3G11450, AT3G11490, AT3G11510, AT3G11560, AT3G11580, AT3G11590, AT3G11600, AT3G11673, AT3G11740, AT3G11760, AT3G11770, AT3G11773, AT3G11850, AT3G11920, AT3G11950, AT3G11960, AT3G11964, AT3G12020, AT3G12030, AT3G12050, AT3G12130, AT3G12150, AT3G12170, AT3G12190,
AT3G12210, AT3G12260, AT3G12410, AT3G12420, AT3G12430, AT3G12450, AT3G12470, AT3G12510, AT3G12540, AT3G12545, AT3G12587, AT3G12590, AT3G12620, AT3G12710, AT3G12775, AT3G12830, AT3G12850, AT3G12870, AT3G12880, AT3G12915, AT3G12955, AT3G12965, AT3G12981, AT3G13000, AT3G13010,
AT3G13020, AT3G13030, AT3G13130, AT3G13205, AT3G13225, AT3G13226, AT3G13228, AT3G13277, AT3G13280, AT3G13403, AT3G13410, AT3G13420, AT3G13432, AT3G13480, AT3G13500, AT3G13580, AT3G13590, AT3G13594, AT3G13600, AT3G13610, AT3G13660, AT3G13672, AT3G13680, AT3G13690, AT3G13700,
AT3G13740, AT3G13760, AT3G13770, AT3G13800, AT3G13820, AT3G13830, AT3G13840, AT3G13882, AT3G13898, AT3G13900, AT3G13910, AT3G13980, AT3G14030, AT3G14060, AT3G14100, AT3G14140, AT3G14170, AT3G14172, AT3G14200, AT3G14220, AT3G14240, AT3G14250, AT3G14280, AT3G14320, AT3G14330,
AT3G14340, AT3G14380, AT3G14395, AT3G14410, AT3G14452, AT3G14470, AT3G14475, AT3G14480, AT3G14520, AT3G14560, AT3G14595, AT3G14710, AT3G14760, AT3G14800, AT3G14855, AT3G14870, AT3G14960, AT3G14970, AT3G15040, AT3G15055, AT3G15090, AT3G15115, AT3G15180, AT3G15220, AT3G15240,
AT3G15290, AT3G15330, AT3G15350, AT3G15357, AT3G15430, AT3G15480, AT3G15490, AT3G15518, AT3G15520, AT3G15534, AT3G15536, AT3G15570, AT3G15585, AT3G15590, AT3G15610, AT3G15640, AT3G15680, AT3G15700, AT3G15720, AT3G15760, AT3G15770, AT3G15810, AT3G15830, AT3G15860, AT3G15890,
AT3G15920, AT3G15930, AT3G15940, AT3G15960, AT3G15970, AT3G15980, AT3G16020, AT3G16160, AT3G16175, AT3G16180, AT3G16210, AT3G16350, AT3G16370, AT3G16510, AT3G16555, AT3G16560, AT3G16600, AT3G16650, AT3G16660, AT3G16670, AT3G16680, AT3G16750, AT3G16760, AT3G16780, AT3G16800,
AT3G16850, AT3G16851, AT3G16880, AT3G16940, AT3G17020, AT3G17050, AT3G17070, AT3G17080, AT3G17110, AT3G17155, AT3G17265, AT3G17270, AT3G17280, AT3G17340, AT3G17365, AT3G17370, AT3G17380, AT3G17480, AT3G17500, AT3G17520, AT3G17540, AT3G17550, AT3G17580, AT3G17620, AT3G17675,
AT3G17680, AT3G17770, AT3G17800, AT3G17830, AT3G17845, AT3G17850, AT3G17890, AT3G17920, AT3G17998, AT3G18050, AT3G18120, AT3G18170, AT3G18180, AT3G18210, AT3G18230, AT3G18250, AT3G18280, AT3G18310, AT3G18360, AT3G18362, AT3G18410, AT3G18530, AT3G18535, AT3G18570, AT3G18640,
AT3G18670, AT3G18680, AT3G18700, AT3G18720, AT3G18770, AT3G18840, AT3G18845, AT3G18870, AT3G18900, AT3G18950, AT3G19000, AT3G19010, AT3G19035, AT3G19055, AT3G19120, AT3G19184, AT3G19200, AT3G19230, AT3G19240, AT3G19250, AT3G19300, AT3G19310, AT3G19320, AT3G19330, AT3G19340,
AT3G19360, AT3G19370, AT3G19390, AT3G19400, AT3G19410, AT3G19430, AT3G19460, AT3G19480, AT3G19508, AT3G19530, AT3G19540, AT3G19550, AT3G19595, AT3G19610, AT3G19615, AT3G19620, AT3G19800, AT3G19850, AT3G19895, AT3G19920, AT3G19940, AT3G19950, AT3G19990, AT3G20160, AT3G20200,
AT3G20220, AT3G20280, AT3G20300, AT3G20350, AT3G20360, AT3G20370, AT3G20380, AT3G20460, AT3G20490, AT3G20541, AT3G20557, AT3G20590, AT3G20610, AT3G20640, AT3G20680, AT3G20690, AT3G20710, AT3G20720, AT3G20730, AT3G20760, AT3G20820, AT3G20850, AT3G20870, AT3G20890, AT3G20975,
AT3G20980, AT3G20990, AT3G21000, AT3G21010, AT3G21040, AT3G21050, AT3G21080, AT3G21100, AT3G21130, AT3G21210, AT3G21215, AT3G21290, AT3G21310, AT3G21320, AT3G21330, AT3G21338, AT3G21340, AT3G21400, AT3G21470, AT3G21530, AT3G21540, AT3G21570, AT3G21600, AT3G21610, AT3G21650,
AT3G21660, AT3G21670, AT3G21690, AT3G21755, AT3G21781, AT3G21790, AT3G21791, AT3G21933, AT3G21937, AT3G21940, AT3G21950, AT3G21965, AT3G22030, AT3G22060, AT3G22072, AT3G22104, AT3G22121, AT3G22133, AT3G22150, AT3G22180, AT3G22183, AT3G22270, AT3G22290, AT3G22410, AT3G22415,
AT3G22436, AT3G22440, AT3G22470, AT3G22560, AT3G22570, AT3G22600, AT3G22690, AT3G22700, AT3G22720, AT3G22723, AT3G22730, AT3G22770, AT3G22800, AT3G22850, AT3G22870, AT3G22910, AT3G22920, AT3G22961, AT3G22968, AT3G22970, AT3G23020, AT3G23160, AT3G23170, AT3G23175, AT3G23190,
AT3G23245, AT3G23255, AT3G23270, AT3G23300, AT3G23310, AT3G23320, AT3G23325, AT3G23330, AT3G23350, AT3G23360, AT3G23370, AT3G23420, AT3G23470, AT3G23480, AT3G23510, AT3G23540, AT3G23600, AT3G23620, AT3G23633, AT3G23660, AT3G23690, AT3G23740, AT3G23750, AT3G23770, AT3G23870,
AT3G23930, AT3G23950, AT3G23960, AT3G24030, AT3G24060, AT3G24065, AT3G24068, AT3G24093, AT3G24100, AT3G24120, AT3G24130, AT3G24150, AT3G24180, AT3G24200, AT3G24210, AT3G24216, AT3G24230, AT3G24240, AT3G24250, AT3G24255, AT3G24260, AT3G24330, AT3G24332, AT3G24420, AT3G24450,
AT3G24460, AT3G24465, AT3G24490, AT3G24530, AT3G24542, AT3G24640, AT3G24680, AT3G24690, AT3G24710, AT3G24730, AT3G24750, AT3G24760, AT3G24780, AT3G24840, AT3G24850, AT3G24860, AT3G25014, AT3G25130, AT3G25150, AT3G25200, AT3G25233, AT3G25260, AT3G25270, AT3G25290, AT3G25410,
AT3G25450, AT3G25460, AT3G25485, AT3G25490, AT3G25510, AT3G25545, AT3G25550, AT3G25570, AT3G25572, AT3G25577, AT3G25580, AT3G25590, AT3G25597, AT3G25600, AT3G25610, AT3G25630, AT3G25640, AT3G25670, AT3G25719, AT3G25725, AT3G25790, AT3G25805, AT3G25840, AT3G25970, AT3G26010,
AT3G26050, AT3G26080, AT3G26100, AT3G26110, AT3G26130, AT3G26140, AT3G26147, AT3G26235, AT3G26240, AT3G26250, AT3G26265, AT3G26380, AT3G26390, AT3G26430, AT3G26470, AT3G26483, AT3G26486, AT3G26490, AT3G26510, AT3G26511, AT3G26539, AT3G26580, AT3G26610, AT3G26612, AT3G26720,
AT3G26742, AT3G26782, AT3G26805, AT3G26820, AT3G26880, AT3G26890, AT3G26910, AT3G26935, AT3G27025, AT3G27027, AT3G27030, AT3G27050, AT3G27090, AT3G27110, AT3G27140, AT3G27150, AT3G27210, AT3G27220, AT3G27230, AT3G27327, AT3G27331, AT3G27390, AT3G27400, AT3G27410, AT3G27500,
AT3G27520, AT3G27540, AT3G27550, AT3G27630, AT3G27770, AT3G27800, AT3G27860, AT3G27865, AT3G27870, AT3G27880, AT3G27900, AT3G27910, AT3G27950, AT3G27965, AT3G27968, AT3G27997, AT3G28010, AT3G28020, AT3G28040, AT3G28140, AT3G28155, AT3G28160, AT3G28170, AT3G28193, AT3G28223,
AT3G28270, AT3G28310, AT3G28315, AT3G28330, AT3G28350, AT3G28370, AT3G28400, AT3G28410, AT3G28412, AT3G28420, AT3G28490, AT3G28510, AT3G28530, AT3G28540, AT3G28550, AT3G28560, AT3G28570, AT3G28580, AT3G28590, AT3G28600, AT3G28610, AT3G28680, AT3G28690, AT3G28700, AT3G28705,
AT3G28770, AT3G28780, AT3G28790, AT3G28810, AT3G28820, AT3G28830, AT3G28850, AT3G28855, AT3G28865, AT3G28870, AT3G28900, AT3G28918, AT3G28940, AT3G28960, AT3G28980, AT3G29010, AT3G29034, AT3G29050, AT3G29060, AT3G29075, AT3G29110, AT3G29130, AT3G29152, AT3G29153, AT3G29170
